Organism: Homo sapiens
Source: ChIP-Atlas target genes
Method: ChIP-seq peaks within 1 kb of the transcription start site, averaged over public experiments; at most 1,000 genes are listed

Genes ranked by mean peak score (999):
CWC25, TRIAP1, SSNA1, ANAPC2, TBL3, DENR, RBM42, ST3GAL3, TRMT61B, DUSP23, SSU72, PGBD2, RLF, RNF166, CTU2, ZNF614, NOC4L, DDX51, TRMT44, ACOX3, GPAM, TSLIG2, QRICH1, PPIL4, FANCD2,
MRM3, GLOD4, ZFP69, WASHC1, CHLSN, MIA3, DHX40, RPS6KB2, PPT1, SMAP2, SRRD, HPS4, PABIR1, FKBP5, ATXN1L, MRPL55, LANCL2, MRPL4, ZFR, ERCC6L2, EXO5, RRP1, NBPF1, AHR, TMEM237,
NDC80, METTL4, CCDC124, MAP3K7, ZFP69B, MED9, NUP153, QSOX2, GGACT, SPTLC1, ATP1A1, MAEL, SHQ1, BTBD10, OXNAD1, DPH3, MAPKAPK5, ASXL1, RIMS3, MTHFSD, TCAF2, CDK12, PDE4DIP, ARHGEF10, OTULIN,
LAMP1, CCDC86, METTL1, EEF1AKMT3, TMEM208, FBXL9P, PPP2R3B, PAQR8, NPHP1, HEYL, ILDR2, ADPGK, FSIP1, RAMAC, GTF2H3, EIF2B1, NFIB, NPL, RETREG1, RIMKLA, DYRK3, C1D, PHF7, BAP1, POMZP3,
ABCC4, TFPT, PRPF31, MYCL, FAM184A, MAP10, SLC35E1, ITGB1BP1, CPSF3, PDZD2, SLC25A27, CYP39A1, ZMIZ2, MTR, AASDH, ZNF721, PIGG, ZDHHC23, MPZL1, ARF3, CFAP410, PSMB2, ATP7B, ALG11, ZNF181,
BMP8A, CREG1, ANKRD44, NOTCH2NLA, PLEKHH2, KCNQ4, HAUS5, ORMDL3, ICA1, RGS2, EPB41L5, XKR6, SRD5A1, NUP214, POLR1B, MRPL2, KLC4, POMGNT2, RNF32, HERC6, SKA3, MRPL57, PHC2, ACTN2, FAM149B1,
ECD, RUBCN, EXD1, CHP1, ANKH, USP14, HDAC9, VAMP4, PINX1, WWOX, LYSMD2, THBS4, MTX3, CFDP1, PGK1, SNAI1, ZSWIM5, YPEL1, FAM221A, NUDCD3, MTRR, FASTKD3, TSN, NIBAN1, SLC25A4,
GPAT4, CLDN10, DST, MATCAP2, TTC21A, GORASP1, USP42, DMAC1, DYNLRB2, STX7, LY75-CD302, LY75, ZNF691, WFDC3, DNTTIP1, MAP2K2, HSPA6, MAP3K10, GPSM2, ADGRG6, PLEKHA8, NFX1, TMEM217, TBC1D22B, SLAIN1,
COG6, P3H1, SPDYE14, SPDYE10, PSEN2, COQ9, CIAPIN1, TLR5, CMTR1, GAN, TEX15, ZNF200, THAP4, HERC5, ATG4B, ERO1B, HTATIP2, RANBP6, PLLP, ARRDC4, ATRIP, FAM234B, ZDHHC21, STXBP4, COX11,
ZBTB17, RNF149, DISP1, C1orf115, VCPKMT, NOTCH2, CYP2R1, ACTR5, MED10, DOCK9, LZTFL1, BEND6, MYO10, EPC2, MFN2, CWF19L1, CDYL, ARHGAP29, CCDC59, SUPV3L1, ZNF780B, ATP13A2, ZNF606, VPS37A, CNOT7,
DIPK1A, UBE3B, GPR180, OTULINL, KANSL1, RPS19, RAP2A, NOTCH2NLC, MCF2L2, BBS2, DPP10, NHLRC1, MTUS1, BCAR3, NRIP3, ARHGEF7, SUGCT, PCYOX1L, MPLKIP, ZNG1E, UGGT2, GOLGA3, CASTOR2, SH3BGRL2, E2F6,
ZNG1C, ZNF530, MIXL1, RAB23, PPP1R3C, RNF145, DNM3, ARFGEF3, GNAL, RMDN3, SEPTIN9, SPACA9, AK8, ZFP1, TBC1D30, PSMD5, ZYG11A, THOC3, GGH, SPATA2, EFHD1, TMEM181, SLC2A13, BMAL2, ZNF704,
LPCAT1, ZNF337, NOLC1, PRELID3B, SPHK2, RPL18, CCDC126, SLC16A10, KLHL7, POLR3F, DZANK1, ABCA3, PTK2, ASNS, RNF157, RAPH1, LYSMD4, WDR53, FBXO45, CFAP263, TNFRSF21, SLC19A2, DENND6B, MAGOHB, KIF1B,
NDFIP2, CAMTA1, PGCKA1, ABCD3, UBR4, HACD1, CLPTM1L, CEP70, TTLL7, AKAP19, TMEM160, STARD3NL, PLOD2, GATM, GRIP1, DAP, KHDRBS2, SEPTIN8, ANKRD6, TPD52L1, GPR161, C1orf198, SNX18, PTPDC1, ADAR,
ZNF555, SMYD3, PHF24, PEF1, FH, BCAS4, ERMP1, CD47, RAB22A, SLC4A8, TPM1, IKZF2, ZNF23, TMEM185B, SLC24A3, GPR155, VOPP1, PURB, JCAD, SUPT7L, SLC4A1AP, PALS2, HECW2, ROPN1, XPR1,
FAM135A, ZNF280D, ZNF862, CTDP1, BLVRA, RABGAP1L, CRYBG1, WIPF1, STARD9, LPAR1, KLF5, AGBL3, RNLS, UAP1, VANGL1, NOS1AP, ZNF26, PELP1, RGPD8, RGPD5, PLSCR4, CXCL3, PRKRIP1, FBXO25, C8orf88,
LINC02210-CRHR1, ZNG1F, ZNF134, CST3, STX11, MAGI3, GOLGA8A, ORC2, FAM89A, CLGN, S100A10, PRDM2, TP53BP2, NBPF15, NBEA, LRRC49, PHAX, DAPK2, PTPN4, OTUD7A, ADAMTS17, STK25, KANK1, CDON, ZNF426,
SNTA1, OXR1, AKAP13, HSF2, DDAH1, CPM, SLC25A51, MPHOSPH6, SDK1, RGPD6, FKBP9, TTLL4, GNG10, EFNB2, DPP4, PCGF5, ZHX3, NUDT12, ZNF485, ZNF774, CDC42BPA, RCBTB1, KLHL32, CRYZL2P-SEC16B, UNC13B,
TADA1, UACA, BLTP1, VPS16, PCED1A, NDST3, ANKRD35, TMEM255B, RYBP, THUMPD1, DENND2C, STX6, NUDT4, NELL2, FAM78B, UST, USP3, TMOD2, PARD6B, MOCS2, ANKS6, EPHX4, GMDS, CXCL2, LRP12,
SCCPDH, PLAA, IFT74, HACE1, SNRPC, PCNX2, PCMTD2, PROSER2, DSEL, ZNF268, TARS3, ZFYVE9, LGALSL, CENPW, PCCA, NOP9, DZIP1, DHRS1, NAF1, PDP1, COLGALT2, SEC61G, DUS2, DDX28, PRXL2A,
TMEM182, SLC67A2, ANKS1B, NUDT4B, CERKL, ANKRD46, WDR93, TRIQK, PEX11A, ZNF57, DNAJC3, AKR1B1, LZTS3, BDP1, ZNF239, SPINT2, TES, TSLIG3C, MTURN, SCMH1, NKX2-4, SUCLG2, POLR1F, CD2AP, RAD18,
ZNF235, XXYLT1, NEK3, KATNAL1, SENP8, PAQR9, MYO9A, SLC25A26, PRDX1, TSPAN2, RPS11, LACTB, ARL4A, TMEM209, PREP, CRTC3, TCP11L1, VPS45, PTGER3, GNAO1, VAT1L, TTC13, PUM3, RTKN2, SIPA1L2,
DOCK2, PCDH9, ZSCAN22, SCUBE3, MSANTD2, ACBD7, RUNDC3B, HS6ST3, IMMP2L, PODXL2, SH3BP5, FAM217B, ZNF891, ZNF10, ERFE, RALGAPA2, NAXD, ZNF416, TLCD4, TJP1, SMIM13, E2F5, TANC2, FZD6, PSIP1,
DCBLD2, SLC35F5, RALGPS2, TUBGCP5, DNAAF11, ELOVL5, ECHDC3, CHD1L, KLF14, SLC44A3, TSPAN13, PPP4R3B, PLEKHA1, MYO1B, FAM120B, POLE4, POGK, EFCAB6, AP2B1, NUDT18, MSRB3, TMTC4, PLCL2, ZNF354B, DEPDC7,
FAM241A, C2CD4A, CELSR2, CDC42BPB, ZNF211, LMTK2, ANKRD36C, SENP5, ATL3, WASF3, TNFRSF19, HEY2, FAM124A, TMEM38B, SMC1B, RIBC2, MOXD1, LCLAT1, NEURL1B, WDSUB1, SLC35F1, NOTCH2NLB, KIF13B, WDR74, ENDOD1,
PEX5, HSP90AB1, DEGS1, KCTD12, DISC1, DCP1B, P2RY1, CIMIP6, BMP8B, TRPC1, NME2, AMIGO1, DNAJB12, SNX25, MED30, CFAP97, KBTBD8, IFT70A, TRIT1, METTL9, OTUD7B, MTRNR2L2, CHPT1, TDRD10, SHE,
CLDN23, MIB2, MAP3K21, ZNF16, SGK3, CEP72, KCNB2, SACS, NEK7, DOCK6, MYZAP, GCOM1, ST3GAL5, SCN5A, MTRNR2L8, ROPN1B, MYBL1, ENTPD6, ANKFY1, SPATS2L, CHCHD6, MRTFB, HYKK, EPB41L4B, RPS8,
GCLC, HEG1, RPL6, PTPN11, PIGX, CEP19, ACVR1C, CMTM7, SEMA4B, FAM171B, EID2, SLC9A2, JAZF1, PDRG1, DENND2B, COPS8, SANBR, HERC2, TMOD3, EXO1, ATL1, ZSCAN2, PDCD5, INPP1, GNA12,
COA7, PLAGL1, MINDY3, ARHGAP26, SLC25A37, MTMR12, DMXL2, NIPAL1, CNGA1, CCSER2, ZFP28, ZFAND2A, RHOC, HINT3, GSG1L, SDHA, RASAL2, IPO11, CCDC127, TRIM44, RADIL, ZNF287, SUN1, ST3GAL6, ELMO1,
NETO2, LARP6, FAM47E, WNT2B, MAP7, WDR35, RMDN1, GDAP1, CALHM6, ANKRD36B, KIAA1614, CGREF1, MYO5A, KAT6B, PDE8A, KPTN, THAP10, EPB41L2, DPY19L1, SLC25A11, RNF167, B4GALNT3, RAB3IP, NEIL2, IL1R1,
PTPRF, SLITRK5, PLEKHF1, KANK3, SMG5, BTBD9, RRP1B, OLFML2B, LYPD6B, HSF2BP, UBE2F, IL18R1, SPATA6, KLHL36, RNF20, C2orf72, SFT2D2, RAMP2, PPFIA4, CSTF2T, FMNL2, SNED1, PHETA1, GALNT2, LBR,
TACC1, KCNG1, GJA3, ZNF124, WRN, PURG, INSM2, ZNF554, AIP, PFDN4, EIF4E3, NOMO3, ISOC1, CCNA1, HRH2, ZNF583, FBXO21, FAM81A, GPC5, SLC38A7, METTL24, BMP2, RNF217, PNKD, LIMS1,
ZFP64, RGS9BP, RAB29, IRAK2, CFAP70, ANKRD27, SEMA7A, ERRFI1, CFAP221, CAV2, C3orf70, RAD21L1, RAB32, ADRB2, ZNF684, FBXW9, CRACDL, RPL12, LRSAM1, HEY1, PPIC, CRYL1, C1GALT1, ZNF75A, ZNF488,
TTC39B, TIGD7, TASOR, DARS1, VEGFC, TRMT5, SLC38A6, SSX2IP, RASL11B, ZNF180, NMT2, NCOA6, B3GALT1, MEST, EXT1, CEP126, KCNA3, GNB5, MLYCD, FOXRED2, EDARADD, RHOU, PDLIM5, PDE5A, KLHL25,
ATP1B1, KCNJ11, S1PR3, CMTM4, QSOX1, KHDC1, FAM174B, KBTBD11, ARHGEF3, RPIA, CARMIL1, PPP2R3A, CC2D2B, GARRE1, FUCA1, PTGFRN, PRKAR2B, ZNF541, RALA, LRRC58, TCEA2, NUP42, SBF2, FOXP4, B3GNT4,
CYB5R4, COMMD8, AFDN, AATF, HABP4, ZNF850, RFK, FOXO6, CAMSAP1, TMEM64, SLC27A2, OGDHL, GPHRB, FBXO34, DTNB, ZFAND3, TGFBR3, FYN, TLCD4-RWDD3, LIN7A, IGSF11, EEPD1, AGPS, TCF24, IDH3B,
KCTD6, CPPED1, WHR1, GNB4, DXO, RANBP17, PPP2R5C, CPOX, ZNF596, RASL11A, LRRC8B, DDX60, IFNGR1, FOXJ3, SFMBT1, NCKAP1, CELF6, ZNF805, DYNLT2, IGSF3, FAM20B, ERMARD, GNG4, CD1D, KIAA1549,
TBXAS1, SVIP, PPP1R3B, NT5E, LMF1, HIPK2, FKTN, PC, HPSE, FLYWCH1, APCDD1, SETD3, SEMA4F, RBM48, PEX1, NT5DC1, IL17D, ETNK2, FRMD3, ZNF318, ZCCHC14, SACK1B, AP3B2, PLPP1, MACIR,
ZBED11, GPR88, SLC41A1, SCRN1, CDCA7L, WNK2, HEMK2, KIAA1958, HSDL2-AS1, RCAN1, FECH, SORT1, NOMO2, PLCG1, ARHGEF26, FBLN7, RBM24, LCA5, KHDRBS3, GPR150, CHGB, THNSL1, TBX20, GKAP1, ENTPD4,
CSGALNACT1, MRAP2, ATXN7L1, ZNF879, RNF11, HEXB, GAS6, ZEB1, MPZL3, LACC1, CCDC122, CSPG5, ZNF470, UFSP2, SH3YL1, NHSL3, ACP1, GPR63, EXOSC9, CBX1, AP3M2, RIMKLB, RP9, ANKRD39

Factor: KDM4A (lysine demethylase 4A)
